Organism: Homo sapiens
Source: Harmonizome dataset GeneRIF Biological Term Annotations
Set type: biological term
Association: gene-biological term associations from literature-supported statements describing functions of genes
Measurement: association by literature curation

Genes (15):
- AMH (anti-Mullerian hormone)
- CDH2 (cadherin 2)
- E2F4 (E2F transcription factor 4)
- E2F5 (E2F transcription factor 5)
- IL2RB (interleukin 2 receptor subunit beta)
- KDM5A (lysine demethylase 5A)
- NOLC1 (nucleolar and coiled-body phosphoprotein 1)
- PTPN14 (protein tyrosine phosphatase non-receptor type 14)
- RAD51 (RAD51 recombinase)
- RB1 (RB transcriptional corepressor 1)
- RBL1 (RB transcriptional corepressor like 1)
- RBL2 (RB transcriptional corepressor like 2)
- SKP2 (S-phase kinase associated protein 2)
- TGFB1 (transforming growth factor beta 1)
- TP53 (tumor protein p53)

Set: p130
